Organism: Macaca mulatta
Source: Gene Ontology annotations
Aspect: biological process
Evidence codes: IEA electronic annotation

Genes annotated directly (1):
- SLC39A14 (solute carrier family 39 member 14): involved in, IEA

Further genes annotated to more specific terms (3):
TFRC, SLC39A8, TFR2

GO term: iron import into cell
The directed movement of iron ions from outside of a cell into the cytoplasmic compartment. This may occur via transport across the plasma membrane or via endocytosis.
Identifier: GO:0033212
Parent terms: is a iron ion transport; is a intracellular iron ion homeostasis; is a establishment of localization in cell
Child terms with annotated genes: iron ion import across plasma membrane (1); endocytic iron import into cell (2)
